Organism: Homo sapiens
Source: DISEASES (Jensen lab), knowledge channel; confidence from 1 to 5

Genes annotated directly (4):
- APOE (apolipoprotein E): confidence 4, AmyCo
- CLU (clusterin): confidence 4, AmyCo
- LTF (lactotransferrin): confidence 4, AmyCo
- TGFBI (transforming growth factor beta induced): confidence 4, AmyCo | confidence 5, MedlinePlus

Genes annotated directly: confidence 5, MedlinePlus (27):
- AGBL1 (AGBL carboxypeptidase 1)
- ATP1B1 (ATPase Na+/K+ transporting subunit beta 1)
- CAST (calpastatin)
- COL4A3 (collagen type IV alpha 3 chain)
- COL4A4 (collagen type IV alpha 4 chain)
- COL5A1 (collagen type V alpha 1 chain)
- COL8A2 (collagen type VIII alpha 2 chain)
- DCN (decorin)
- DOCK9 (dedicator of cytokinesis 9)
- FNDC3B (fibronectin type III domain containing 3B)
- FOXO1 (forkhead box O1)
- HGF (hepatocyte growth factor)
- IL1A (interleukin 1 alpha)
- IL1RN (interleukin 1 receptor antagonist)
- KANK4 (KN motif and ankyrin repeat domains 4)
- KRT12 (keratin 12)
- KRT3 (keratin 3)
- LAMC1 (laminin subunit gamma 1)
- LOX (lysyl oxidase)
- MIR184 (microRNA 184)
- RAB3GAP1 (RAB3 GTPase activating protein catalytic subunit 1)
- SLC4A11 (solute carrier family 4 member 11)
- TCF4 (transcription factor 4)
- VSX1 (visual system homeobox 1)
- WNT10A (Wnt family member 10A)
- ZEB1 (zinc finger E-box binding homeobox 1)
- ZNF469 (zinc finger protein 469)

Term: ICD10:H1
